GO term: L-ornithine transaminase activity
Species: Danio rerio
Database: Gene Ontology annotations
Description: Catalysis of the reaction: a 2-oxocarboxylate + L-ornithine = L-glutamate 5-semialdehyde + an L-alpha-amino acid.
Identifier: GO:0004587
Synonyms: ornithine aminotransferase activity; ornithine-oxo-acid aminotransferase activity
Parent terms: is a transaminase activity
Aspect: molecular function
Evidence codes: IBA biological aspect of ancestor; IEA electronic annotation

Genes annotated directly (1):
- oat (ornithine aminotransferase): enables, IEA; IBA
